Organism: Homo sapiens
Source: Harmonizome dataset GeneRIF Biological Term Annotations
Set type: biological term
Association: gene-biological term associations from literature-supported statements describing functions of genes
Measurement: association by literature curation

Genes (483):
CDY1 OPA1 ITGA2B HTRA2 MECOM PEX1 PMP22 HGSNAT CDKL5 ATG12 PAX6 LDLR STX16 CYLD CFI SERPINC1 CNTNAP2 MYO7A GATA1 PTEN GATA4 PDLIM4 NF1 UBE2B SUOX
BMPR2 HBA2 VPS13B FECH GJA5 EZH2 UBE3A PEX7 GCH1 FGF13 ETV6 ABHD5 TGFB2 FRMD7 FLT3 XPC HNF1A RAI1 FGF23 DPY19L2 PHEX OCA2 RPS19 AMER1 TOP2A
OTC PITX1 ABCB4 PALB2 CBL TWNK STS SAMHD1 PDGFRA PRDM16 GAA PRKCSH MYEOV PINK1 PITX2 AIP GCKR HMX3 HNF1B CCL15 SETX GNAT2 USH2A RPS26 MIR15A
ZIC1 POLK HSFY1 GCK IKZF1 FGF14 APOBEC3B MYCN SPRED1 CTNNB1 NAIP NPHS2 DCX KMT2A ATM FSHMD1A DCC IL2 DMD KCNH2 TFRC CDKN2A NR0B1 MYBPC3 CFHR3
CHD3 SFTPA1 PPARG FBXW7 AKT3 PRKAR1A ZEB2 CFHR4 EXT1 SH2B1 LCE3B UROD CCND1 FANCA SOD2 PTPN11 AMELY EPB41 RBFOX1 EYS ALDH3A2 ANKH AICDA PRSS3P2 SMN1
ZNF630 MLH1 PSG11 GSK3B FOXF1 STXBP1 CITED4 F9 ACE PTCH1 FLCN RAPSN LOX AKT1 CYP21A2 THBD CRKL DAZL ATXN1 CDKN2C ABCA12 AFF2 TRIM32 MYO15A SLC2A3
ZIC4 CDH1 CFH SMARCA4 ATP7A APOBEC3A MIR34C RPL35A GJB6 EPCAM PAFAH1B1 BRCA2 ACVRL1 RLBP1 HMX2 CDKN1B WWOX LMNA COL4A5 IGF1R BTG1 HAS1 HPSE2 ACO2 BTD
MIR34B GFER CHAT IL6 LMX1B F8 ITGA5 PQBP1 BLM H2AX SEC63 SHC2 GP1BA MUTYH CYP1A1 PAX3 JARID2 ZBTB16 SMN2 IGH GDE1 TET2 APC TK2 SDHC
TNFRSF8 LGI2 BACE1 FH CSMD1 AZF1 MLC1 LCE3C DPP6 MEF2C ANOS1 GLI3 COL17A1 GATA2 TWIST1 DCLRE1C CD40LG STK11 AUTS2 SCN3A ABL1 GNRHR PRDM9 BMPR1A ZAP70
SCO2 VPREB1 RUNX1 MECP2 EXT2 FOXP1 PROS1 WT1 LOC647859 IL2RA TP73 WAS FOXC1 ABCA4 SMARCB1 PKHD1 MAPT HIC1 SOX2 NSD1 TTN FOXL2 SLC18A3 PORCN GLDC
BCR BTG2 RNF139 ABCC8 RPS17 GSTM1 PLCH2 SLC1A1 GJB1 SHOX ACHE UNC5C MID1 MITF LINC00474 LRRK2 BOLL POLG ERG BRAF CDKN2D MAGI2 RPL5 SALL4 SHANK3
BAG3 SPAST EP300 PCCA FHIT MAP2K2 SDHD SLC7A9 CREBBP PROX1 UGT2B17 SLC3A1 PRNP PLCG2 RPS14 SULT1A1 XRCC4 FBXO11 ZNF674 FBN1 DPYD BRIP1 MIR16-1 NKX2-1 CRLF2
TBX3 ZEB1 OFD1 GPR148 GRIA4 GJB2 HBB HMGCS2 RBMX SNX3 SIL1 TBX5 RORA COL1A1 KMT2D GSTT1 TBX1 CCM2 DSPP CGNL1 VHL PAH HP IL1RAPL1 BRK1
HLA-G MSH2 CUL1 GALC ANO2 ATP8B1 AKT2 HPRT1 NRXN1 WNK1 GRIN2B DOCK8 FLNC SCN2A IGSF1 FOXG1 DYNC1I1 SHANK2 FGFR1 PSEN1 CLN3 ALG6 POU3F4 GK TSHR
NR2E1 ZFHX3 OCLN FANCG PRPF31 IRF1 EGFR GSK3A CABLES1 KISS1R DPY30 PKD1 CEBPA MT-CO2 BCL6 CHM C3 FSHR GPR143 PPP2R2A PRODH BAX GTF2I UBE4B PCDH15
TP53 FANCD2 AKR7A2 MBD5 SGCE MIR34A GLA NEWENTRY DOCK4 COL1A2 BRCA1 TLX1 TCIM WRN TSC1 GNRH1 CDKN2B SERPINA1 MEN1 TLX3 SLC45A2 OTOA PMS2 PRDM2 NKX3-1
SCN1A TXNL4A GJB3 TNNT2 NSMF ASTN2 COL4A6 COL2A1 JAK2 PDE6C KCNQ1 ITPR1 ENG GPC3 B2M G6PD CFHR1 SPG7 BNIP3L CAPN3 L3MBTL1 CACNA1A AXIN1 VWF ESR2
CNGB3 BCOR MYCL BCHE TCF4 MRE11 GPHN EHMT1 CYP2A6 NEGR1 PREPL SMAD4 DES DEL22Q11.2 MAP2K1 REEP1 NPM1 HMGCL CNGA3 HIP1 RB1 GH1 PAX5 SOX10 CD46
TOPORS CFTR KCNQ2 NHEJ1 RAF1 RCN1 OPN3 POLG2 DAZ1 EPHA7 NF2 MTAP NFKBIA TNFAIP3 CYBB POMT2 RS1 TSC2 OTX2 PRKN RRM2B KIT RP1 PLP1 TYR
ID4 HBA1 INTS6 MYT1L LIG4 SRGAP3 TCIRG1 PCDH19

Gene list: deletions
